# mitochondrial proton-transporting ATP synthase complex binding

Organism: Candida tropicalis MYA-3404
Source: Gene Ontology annotations
Aspect: molecular function
Evidence codes: IEA electronic annotation

Binding to a mitochondrial proton-transporting ATP synthase complex.

Genes annotated directly (1):
- ATP3 (F1F0 ATP synthase subunit gamma): enables, IEA

Identifier: GO:0140260
Parent terms: is a protein-containing complex binding
